# cyclin-dependent protein kinase activating kinase holoenzyme complex

Organism: Homo sapiens
Source: Harmonizome dataset COMPARTMENTS Curated Protein Localization Evidence Scores
Set type: cellular component
Association: protein-cellular component associations by integrating evidence from manual literature curation
Measurement: association by literature curation

A cyclin-dependent kinase activating kinase complex capable of activating cyclin-dependent kinases by threonine phosphorylation, thus regulating cell cycle progression. consists of a kinase, cyclin and optional assembly factors, in human CDK7, CCNH and MNAT1. CAK activity is itself regulated throughout the cell cycle by T-loop phosphorylation of its kinase component (CDK7 in human). Phosphorylation of serine residues during mitosis inactivates the enzyme. Also capable of CAK phosphorylating the carboxyl-terminal domain (CTD) of RNA polymerase II and other transcription activating proteins, as part of the general transcription factor TFIIH. (Gene Ontology, GO_0019907)

Genes (1):
CCNH
